# acetyl-CoA catabolic process

Organism: Canis lupus familiaris
Source: Gene Ontology annotations
Aspect: biological process
Evidence codes: IEA electronic annotation; ISS sequence or structural similarity

The chemical reactions and pathways resulting in the breakdown of acetyl-CoA, a derivative of coenzyme A in which the sulfhydryl group is acetylated.

Genes annotated directly (3):
- ACAT1 (acetyl-CoA acetyltransferase 1): involved in, IEA
- NME1 (non-metastatic cells 1, protein (NM23A) expressed in): involved in, ISS
- NUDT8 (nudix hydrolase 8): involved in, IEA

Identifier: GO:0046356
Synonyms: acetyl-CoA breakdown; acetyl-CoA catabolism; acetyl-CoA degradation
Parent terms: is a acetyl-CoA metabolic process; is a sulfur compound catabolic process; is a purine-containing compound catabolic process; is a nucleoside phosphate catabolic process
